Organism: Mus musculus
Source: Enrichr library MGI Mammalian Phenotype 2017
Set type: genes associated with a phenotype

Genes (145):
Abcb4 Acadl Acadvl Ace Acot13 Acvrl1 Adcy1 Adcy5 Adcy8 Adipor1 Ahr Akr1a1 Aldh2 Apoe Asah1 Asl Ass1 Atp1a3 Atp7a B4galt1 Bcl3 Cacna1a Cacna1s Cacna2d2 Cbl
Cd38 Cd8b1 Cdc25a Cdk5rap1 Ces1g Cryba1 Cspg4 Ctsc Cyld Cyp11b1 CYP4F12 Ddah1 Dgkd Dhcr7 Dhrs3 Dll1 Dsel Enam Exoc6 Fas Fgf10 Fktn Foxo6 Fshr Gad1
Galc Gapdh Gba1 Gba2 Gde1 Glrx2 Gnas Gnptab Gnptg Gpc3 Gpd1 Gpi1 Gpt2 Gpx1 Gzmb H6pd Hck Ppox Hgsnat Hsd11b1 Ifnar1 Il4 Il9 Jak2 Klf15
Kmo Large1 Ldha Letm1 Lox Lpin1 Lpin2 M6pr Map3k12 Mapk8 Mapk9 Mga Mgam Psap Mterf1a Myh6 Nat1 Nat8l Ndufs4 Neu1 Nf1 Nqo1 Nqo2 Omp Otc Pank1
Pde10a Pde8a Pex7 Piezo1 Pisd Pklr Pnp Poldip2 Pomgnt1 Pomgnt2 Pon1 Pon2 Ppme1 Ppp1r3c Prkca Prop1 Pzp2 Ret Rgn Scarb2 Scube3 Serpinb9 Serpine1 Slc13a1 Slc16a2
Slc18a2 Slc25a19 Slc33a1 Slk Surf1 Me1 Thbd Thra Timp2 Tmbim1 Tnfrsf21 Tpi1 Tpo Upp1 Uros Vamp8 Vdr Wfdc1 Ywhaq

Set: MP:0005584 abnormal enzyme/coenzyme activity
